MP:0010876 decreased bone volume
Mus musculus, Enrichr library MGI Mammalian Phenotype 2017

Set type: genes associated with a phenotype

Genes (36):
Abcb4 Akr1a1 Atp6v1h Col1a1 Col1a2 Col2a1 Ctsk Fblim1 Fbn1 Fig4 Fzd9 Id1 Inpp4b Lif Lifr Lmna Lrp5 Mgp Mmp2 Nabp2 Naca Ncoa1 Notch2 Pax8 Pitx1 Ccn3
Ppard Prdm5 Runx2 Runx3 Slc39a14 Terc Tshr Twsg1 Usp1 Wrn
